Organism: Homo sapiens
Source: Enrichr library DepMap CRISPR GeneDependency CellLines 2023
Set type: genes whose CRISPR knockout reduces the fitness of a cancer cell line
Resource: https://depmap.org/

Genes (439):
AARS2, ACACA, ACHE, ACOX1, ADAM11, ADPRS, ADRM1, AKIRIN1, ALDOC, APC, ARFGEF1, ARHGAP27, ARID2, ARID5A, ARL1, ARMC5, ARMC6, ARMH3, ARPC2, ASB6, ASCC3, ASH2L, ASPM, ASS1, ATP13A1,
ATP5MG, ATP5PF, ATP5PO, AVEN, AVPR1A, BAP1, BARD1, BCAP31, BET1, BRCA1, BRCA2, BRD2, BRMS1, BRPF1, BSN, BTAF1, C10orf95, C17orf58, C19orf25, C1QBP, CA5A, CAD, CAND1, CASC3, CCDC43,
CCDC47, CD164, CD2BP2, CDIN1, CHCHD3, CHKA, CHRNG, CHST4, CHTOP, CIT, CITED4, CKS2, CNOT11, CNOT2, CNOT4, COA5, COASY, COG4, COG6, COG7, COIL, COQ2, CORO6, COX6B1, COX6C,
CPAP, CRYGD, CTNNB1, CWC25, CXXC1, CYB561D2, CYC1, DCAF15, DCP2, DDA1, DDN, DDX19A, DENND4B, DEPDC1, DERL2, DICER1, DIDO1, DNAJC6, DPH6, DPM2, DPY30, DROSHA, DUSP22, ECPAS, EEF1A1,
EFNA3, EGFR, EIF1AY, EIF3K, EIF4H, EIF5B, ELAVL1, ELMO2, ELOA, EMC1, EMC2, EMC4, EMC6, EP300, EPOP, ERAL1, ERBB2, EYA3, FAAP20, FAF2, FAM110D, FAM168A, FAM222B, FAM25A, FAM50A,
FASN, FBLIM1, FBXO17, FCGR1A, FERMT2, FITM2, GANAB, GART, GATAD2A, GCSH, GET4, GIGYF2, GLRX5, GNA13, GOLT1B, GPATCH8, GRAP, GZMH, H1-2, HAP1, HAPLN2, HBS1L, HNRNPA1L2, HNRNPD, HNRNPR,
HOXC10, HOXD13, HSP90AA1, HUS1, IBA57, ICE2, IER3IP1, IMMT, INHBE, INPP4A, INS, INTS10, INTS14, INTS15, INTS4, IPPK, ISYNA1, ITGAV, JMJD6, JTB, JUNB, KAT7, KATNB1, KCNJ9, KIF14,
KIFBP, KMT2D, KRT31, KRT8, KRTAP10-9, KRTAP21-1, KRTAP5-3, KRTAP9-6, KYNU, LARP1, LCE1F, LCE2C, LENG1, LENG8, LGALS9, LIN9, LRRC37B, LSM12, LSM14A, LUC7L2, MAEA, MATN1, MBTPS2, MEAF6, MECOM,
MED10, MED13L, MED15, MED19, MED24, MED7, MESD, MGAT2, MGAT4A, MIMS1, MIX23, MKRN1, MLX, MMGT1, MRE11, MRPL14, MRPS15, MRPS18B, MRPS27, MRPS6, MST1, MTFMT, MTMR4, MUS81, MYLIP,
MYO1H, NAMPT, NBEAL1, NDE1, NDUFA13, NDUFA6, NDUFAF3, NDUFB1, NDUFB8, NFYA, NIPA2, NIPBL, NISCH, NPM1, NSRP1, NSUN4, NUDT16L1, NUFIP2, NUP58, NUPR2, ORC2, ORC3, OTUD5, PALB2, PAX8,
PBRM1, PC, PCNP, PCNX3, PDCL, PDE12, PDSS1, PEF1, PEX6, PFDN4, PI4KB, PIGH, PIGU, PKN2, PLEKHM1, PNISR, POT1, PQBP1, PRDX2, PRKAG1, PRPF39, PRRC2A, PSMB11, PSPC1, PTAR1,
PTBP1, PTK2, PTTG1, RAB14, RAB18, RAB1A, RAB3GAP2, RAB7A, RALGAPA1, RARS2, RASGRP2, RBM10, RBM33, RBM5, RCE1, RELA, RER1, RGP1, RHOA, RHOG, RIF1, RIPK3, RNASEK, RNF123, RPL13A,
RPL15, RPL21, RPL23A, RPL35A, RPL36A, RPL6, RPL7L1, RPRD1B, RPRD2, RPS10, RPS2, RPS6KA1, RPSA, RRN3, RSAD1, RSPH9, RTTN, RXRA, SALL1, SAMD4B, SAMHD1, SAP130, SCAF11, SCAF4, SCNM1,
SCYL1, SDHAF2, SDHB, SEL1L, SERINC4, SETDB1, SGMS2, SHC1, SLC13A2, SLC16A6, SLC25A26, SLX4, SMG1, SMIM3, SMPD4, SNRNP48, SNRPD3, SOWAHC, SOX17, SPAG5, SPICE1, SPINT1, SPRR1B, SPTLC2, SPTSSA,
SREBF1, SREK1, SRRM2, STAG2, STN1, STT3A, SUMO2, SUZ12, TAF13, TAF1D, TAF3, TAF4, TAF5L, TBC1D20, TCERG1, TEAD1, TEFM, TEKT2, TFAP4, TLCD1, TLN1, TM9SF2, TMED7, TMED9, TMEM11,
TMEM167A, TMEM41B, TNFRSF8, TOR2A, TOX4, TRAF2, TRAPPC13, TRAPPC2L, TRIM61, TRIP13, TRNAU1AP, TSPYL5, TSSK3, TYRO3, UAP1, UBAP2L, UBE2G2, UBE2H, UBE2S, UBE2Z, UBE3D, UBIAD1, UBR5, UGP2, UMPS,
UNC50, UPK2, UQCRQ, USE1, USP17L10, UXS1, VCL, VMA21, VOPP1, VPS29, VTI1B, WAPL, WDR26, WDR36, WDR70, WDR73, WDR83OS, WDTC1, XAGE3, XKR8, XPR1, XYLT2, YAP1, YIPF2, YIPF3,
YIPF5, YIPF6, YJEFN3, YTHDF2, YWHAZ, ZBTB39, ZC3H13, ZC3H3, ZDHHC18, ZFC3H1, ZFP36L2, ZMYND8, ZNF658, ZRANB2

Gene set: NCI-H1869
